signaling receptor activator activity (GO:0030546)
Mus musculus, miEAA, GO Annotations indirect mature

microRNAs (22):
- mmu-miR-5125
- mmu-miR-20a-5p
- mmu-miR-486b-5p
- mmu-miR-544-3p
- mmu-miR-135a-5p
- mmu-miR-16-5p
- mmu-miR-1904
- mmu-miR-106a-5p
- mmu-miR-17-5p
- mmu-miR-15a-5p
- mmu-miR-486a-5p
- mmu-miR-3065-5p
- mmu-miR-143-3p
- mmu-miR-1931
- mmu-miR-712-5p
- mmu-miR-741-3p
- mmu-miR-541-5p
- mmu-miR-145a-5p
- mmu-miR-3098-3p
- mmu-miR-328-3p
- mmu-miR-331-3p
- mmu-miR-200b-3p
